Staphylothermus marinus F1: curated Gene Ontology annotations
Source: UniProt-GOA
Evidence codes: IPI physical interaction

identical protein binding (molecular function, GO:0042802)
- Smar_1524 (Sodium:dicarboxylate symporter): enables, IPI with UniProtKB:A3DPQ3 PMID:23279902
